Organism: Rattus norvegicus
Source: Alliance of Genome Resources disease annotations
Evidence codes: IEA electronic annotation

Associated genes (1):
- Cox14 (cytochrome c oxidase assembly factor COX14): implicated via orthology, IEA based on COX14 (Hsa)

Disease: mitochondrial complex IV deficiency nuclear type 10
A COX deficiency, benign infantile mitochondrial myopathy that has material basis in homozygous mutation in the COX14 gene on chromosome 12q13.12.
Identifier: DOID:0070496
Synonyms: MC4DN10
Parent terms: is a autosomal recessive disease; is a COX deficiency, benign infantile mitochondrial myopathy
